Gene list: PMC9236612-elife-73944-supp1.xlsx-Previous screens-PLK4 Overxpression Screen PLK4
Species: Homo sapiens
Database: Enrichr library Rummagene kinases
Study: PMC9236612
Set type: gene sets mined from supplementary tables of open-access papers
Resource: https://rummagene.com/

Genes (30):
CASP2, TEDC1, CEP152, SASS6, PPP1R35, NXT1, HYLS1, CEP135, SCLT1, CEP20, CEP120, KIAA0753, TEDC2, EIF3H, CEP295, PIBF1, CRADD, ANKRD26, CEP350, STIL, STT3B, RTTN, C2CD3, TUBD1, CPAP,
PIDD1, TUBE1, TP53, SPICE1, CDKN1A
